Organism: Schizosaccharomyces pombe
Source: PomBase single-locus phenotype annotations

Genes whose perturbation gives this phenotype (4):
- cdc18 (MCM loader): cdc18+ (wild_type, Knockdown, gel electrophoresis) PMID:17531813
- cds1 (replication checkpoint kinase cds1): cds1delta (deletion, gel electrophoresis) PMID:21518960
- mrc1 (claspin): mrc1-3A (amino_acid_mutation, Not assayed or wild type, gel electrophoresis) PMID:21518960
- sds21 (serine/threonine protein phosphatase PP1 catalytic subunit Sds21): sds21delta (deletion, quantitative PCR) PMID:24656819

Phenotype: normal regulation of mitotic DNA replication initiation
A regulation phenotype observed in the vegetative growth phase of the life cycle in which regulation of mitotic DNA replication initiation is normal (i.e. indistinguishable from wild type).
Identifier: FYPO:0005107
Synonyms: normal regulation of DNA replication initiation during mitotic cell cycle; normal regulation of DNA replication initiation involved in mitotic cell cycle DNA replication; normal regulation of mitotic DNA replication initiation during vegetative growth
Parent terms: is a normal cellular process during vegetative growth; is a regulation phenotype during vegetative growth
